Organism: Homo sapiens
Source: Harmonizome
Biomolecular interactions between metabolites and proteins, such as processing enzymes, curated from literature

Methylimidazole acetaldehyde: ALDH1A3, ALDH3A1, ALDH3B1, ALDH3B2, MAOA, MAOB
Indoleacetic acid: ALDH1A3, ALDH1B1, ALDH2, ALDH3A2, ALDH7A1, ALDH9A1
Mometasone: CYP2C8
  A chlorinated steroid that has formula C22H28Cl2O4. (Chemical Entities of Biological Interest Ontology, CHEBI_6970)
Decitabine: DCK, DNMT1
Hyoscyamine: CHRM1, CHRM2, CHRM3, CHRM4
Biotinyl-5'-AMP: HLCS
  A biotin that has formula C20H28N7O9PS. (Chemical Entities of Biological Interest Ontology, CHEBI_3110)
Ethopropazine: BCHE, CHRM1, CHRM2, GRIN3A
LysoPE(16:1(9Z)/0:0): ENPP2
Rifaximin: CYP3A4, NR1I2
Phenindamine: HRH1
Saprisartan: AGTR1
Metolazone: SLC12A3
Cefradine: CYP3A4, SLC15A1, SLC15A2, SLC22A5, SLC22A6
Guanadrel Sulfate: SLC6A2
  A sulfate salt resulting from the reaction of 2 eq. guanadrel with 1 eq. sulfuric acid. A postganglionic adrenergic blocking agent formerly used for the management of hypertension, it has been largely superseded by other drugs less likely to cause orthostatic hypotension (dizzy spells on standing up or stretching). (Chemical Entities of Biological Interest Ontology, CHEBI_5556)
Pindolol: ADRB1, ADRB2, CYP2D6, HTR1A, HTR1B
  A member of the class of indols which is the 2-hydroxy-3-(isopropylamino)propyl ether derivative of 1H-indol-4-ol. (Chemical Entities of Biological Interest Ontology, CHEBI_8214)
Budesonide: CYP3A4
  A glucocorticoid steroid having a highly oxygenated pregna-1,4-diene structure. It is used mainly in the treatment of asthma and non-infectious rhinitis and for treatment and prevention of nasal polyposis. (Chemical Entities of Biological Interest Ontology, CHEBI_3207)
LysoPE(18:3(9Z,12Z,15Z)/0:0): ENPP2
Indacaterol: ADRB2, CYP3A4, UGT1A1
5-Fluorouridine monophosphate: UCK1, UCK2, UCKL1, UMPS
Bosentan: ABCB11, CYP2C9, CYP3A4, EDNRA, EDNRB
Foscarnet: SLC16A1, SLC22A6
Levallorphan: OPRM1
Terbutaline: ADRB2, BCHE
  A member of the class of phenylethanolamines that is catechol substuted at position 5 by a 2-(tert-butylamino)-1-hydroxyethyl group. (Chemical Entities of Biological Interest Ontology, CHEBI_9449)
CDP-DG(18:0/18:0): CDIPT, CDS1, CDS2, PGS1
Cefmetazole: SLC15A1, SLC15A2
Succinylcholine: BCHE, CHRM1, CHRM2, CHRM3, CHRNA10
  A quaternary ammonium ion that is the bis-choline ester of succinic acid. (Chemical Entities of Biological Interest Ontology, CHEBI_45652)
3-Methylglutaconyl-CoA: AUH, MCCC1, MCCC2
Carteolol: ADRB1, ADRB2, CYP2D6
  A quinolone that has formula C16H24N2O3. (Chemical Entities of Biological Interest Ontology, CHEBI_3437)
Glisoxepide: ABCC8, KCNJ8
N,N-Dimethylformamide: CELA1, REN
  A member of the class of formamides that is formamide in which the amino hydrogens are replaced by methyl groups. (Chemical Entities of Biological Interest Ontology, CHEBI_17741)

Collection: HMDB Metabolites of Enzymes
